Organism: Homo sapiens
Source: Harmonizome dataset Reactome Pathways 2024
Set type: pathway
Association: protein-pathway associations from curated pathways
Measurement: association by literature curation

Genes (9):
CHRNA1, CHRNA2, CHRNA3, CHRNA4, CHRNA5, CHRNA6, CHRNB2, CHRNB3, CHRNB4

Gene set: Highly calcium permeable nicotinic acetylcholine receptors
Link: https://reactome.org/PathwayBrowser/#/R-HSA-629597
